Lysozyme-like domain
Homo sapiens, Harmonizome dataset InterPro Predicted Protein Domain Annotations

Link: https://www.ebi.ac.uk/interpro/entry/IPR023346
Set type: protein domain
Association: protein-protein domain associations by sequence similarity to domain signatures
Measurement: association by computational motif search

Genes (10):
LALBA, LYG1, LYG2, LYZ, LYZL1, LYZL2, LYZL4, LYZL6, SPACA3, SPACA5
